OB granular layer
Mus musculus (genes given as human orthologs), Harmonizome dataset Allen Brain Atlas Adult Mouse Brain Tissue Gene Expression Profiles

Set type: tissue
Association: gene-tissue associations by differential expression of gene across tissues
Measurement: gene expression by in situ hybridization

High expression (1125):
LHX9, PRSS36, LAMA3, SFMBT1, TJP1, ST6GALNAC3, LRP8, HDAC4, MPP2, NOCT, LUC7L3, KDM5B, ADAMTS5, PPM1E, PTEN, PPFIBP1, GRB2, OTOP2, CLN6, PLEKHA2, LGR6, POLR3B, KCNB2, SP8, PHF2,
FOSB, ADRA1A, CSDC2, PURB, SYT10, PCDHA7, MAP6D1, SNX7, CCDC88A, URM1, TNPO1, DMRTC2, KANK3, RGR, PBX3, FAM184A, RAP1B, NMB, UBA7, ZNRF1, GCNT1, PROK2, PLPPR5, FAM20C, FAM171B,
CDKN1A, CDIN1, HOMER2, CCDC33, ABL2, DLGAP4, TMEM243, MAP3K1, DLL1, NRIP3, EIF2AK4, KIAA0513, DCX, GALNTL6, ARX, CDK12, C11orf96, CXXC1, SIM2, PTGES, SEC24C, OSBP, SALL1, IPO13, PLEKHA1,
PLEKHA5, GSE1, INPP5J, PCBP3, ZBTB40, IGSF3, LGR4, ZBTB38, RAD17, GLIPR1L2, PALM3, CDHR1, CACNA1D, SLC9A9, GRIA2, CCDC134, PITPNM3, RASA2, INSYN2A, FILIP1L, LRCH2, TCP11L2, YES1, CASK, PACSIN2,
CARNMT1, MED26, AMPD2, SRRM4, GID4, IQCC, PCDHB15, SLC12A6, CPNE4, RASA3, PPP1R16B, C8A, IRF4, SLC12A9, CAPN6, FOS, AKAP8L, SALL3, NPFFR2, CACNA1H, IREB2, NDNF, PTPRO, FSTL5, KDM6B,
METAP1D, TEX38, EML5, TSPAN15, IST1, TSHZ1, MIDN, OTUD6A, HYCC1, TMA7, FFAR4, ANKFN1, FGF12, TMEM35A, ZKSCAN3, SBF2, FLVCR2, ADAMTS19, TAB1, AKAP13, SLC2A12, ZMIZ2, GRIP2, FMO3, TEX46,
EVI5, TET1, SYNPR, SCN10A, ADCY8, CACTIN, PURG, ATXN1, FGF8, PENK, CNIH4, GNAI3, SOX4, MEIS2, CDK11A, GARIN2, STXBP6, CIMAP1C, TBC1D22B, GPSM1, SCYL2, SEMA3C, POLD3, GNG4, SP3,
TAFA3, AIG1, ABR, MEX3D, PID1, RHOBTB3, TSACC, ANO6, KIF2A, CACNG5, KIF2B, CPA6, FRZB, NCOR2, SEMA6A, PLEKHO1, CBY1, ITGAV, ITGA6, DNAH11, HMGN1, BCL6B, PSORS1C2, LGR5, NRROS,
MAMDC2, DSCAML1, CIC, MAPKAPK3, SIPA1L1, ZNF202, COL24A1, EOMES, PCDH10, SH3BP4, CNPY1, GP1BA, TRDN, STX6, ZEB2, PPM1J, KCNAB3, BRCC3, DACT1, APC, UBTF, PROKR2, STK38L, HEYL, LANCL3,
STK40, SLC16A8, TRIM24, SOST, IFT140, KCNF1, GARIN5B, NICN1, FOXN4, MALT1, CRHR1, PLA2G5, DCLK2, CCR3, ALX3, JAM2, STOX2, NIPBL, TARDBP, RASA1, EVI2B, MTOR, LRRC55, CD300A, TNXB,
TASOR, ARHGEF11, CD2, PTGR1, ACR, SCGN, PCDHGA9, TEX2, ZNF688, GREM1, HEY2, CACNG7, GIGYF1, SMARCAD1, SV2A, PCDHA10, GRIK5, NUP153, FURIN, EYA3, RAB19, ANKRD45, DNMT1, IRF2BPL, KDM6A,
CTBP2, NCOR1, RYR2, RB1, H2AC25, BRF1, SCAMP2, ZNF516, TXLNB, PCDHGA11, PCIF1, KCNH5, SEC14L1, METTL2A, ANKRD34C, ZC3H4, KCNJ3, SACK1B, CTBS, PSME4, HNRNPH1, DUSP14, PUM2, MBD6, DLGAP1,
NUP93, PPP3CC, TLCD3B, NUP107, INCENP, GAREM1, CSNK1A1, PFKP, APOLD1, ASXL3, ROBO2, ANAPC1, SRSF2, RASL11B, HCN4, KMT2C, UBP1, PNISR, SNUPN, TMEM131L, TOB1, TXNDC16, CEP63, HHEX, TSSK4,
ZNF664, LMNB2, INHBA, CPNE8, SCUBE1, ZNF146, SEC14L2, DLG2, HDAC5, NFATC1, INPPL1, REV3L, PRSS23, WNK4, ZNF276, OPHN1, BSDC1, TSLIG3B, ACTR5, PDE4DIP, CELF2, PPIC, GPRC5B, CNTNAP3, XRCC3,
SPATA13, NTN4, TMCO6, SERTAD4, CHSY3, KIRREL3, MCPH1, EPC1, GAPT, CEP20, GABRB3, ZNF583, SORCS3, SNX24, PRP4K, VAMP2, JAK2, SERPINI1, WDFY1, CNRIP1, SOCS5, UBALD1, PCDHGA10, CDHR5, PRCC,
AMIGO1, GRIA4, BACE2, PATL1, CHSY1, MAPKBP1, CHRNA10, VIPR2, DCHS1, CDC42EP3, RBFOX2, DFFB, PCF11, H2BC4, ARID1A, CCNT2, PACSIN3, PCDH20, ZNF236, NET1, TOP2B, CSGALNACT1, JUP, ZSWIM9, RASA4,
CCL11, OR10P1, MED13, NPR1, CCDC57, PAX2, RTBDN, HCN3, KY, TTPAL, SNTG2, ZNF143, HACD2, PHF6, PHKA1, AZIN1, SSC5D, ASIC1, C5orf34, HNRNPL, SEMA6C, GTPBP1, ASTE1, XPNPEP1, AHRR,
ACVR1, GRIA3, RAPGEF3, CDK13, SP2, ADGRB1, MAP2K1, NAV1, RNF216, BCLAF3, RAC2, KIFC3, NOC2L, C11orf52, PLP2, PRKCA, FYB1, CLK4, SRSF10, TOP1, LTBR, TSC2, SEMA3A, GRIK3, NR4A1,
KHDRBS1, UBR3, ACKR2, NALF1, USP6NL, ZNF711, ACTL6A, CMIP, FMN2, UGGT2, HOXC8, SNRNP40, ACTL7A, FUT2, YPEL4, SERTAD3, LETM2, DEPTOR, GPR61, SHLD1, HIVEP2, TRIM33, PRR29, CCNL1, PIWIL2,
DLX2, SSB, PAX6, AFG2A, TH, OSBPL3, SHKBP1, ZFP1, MITF, E2F7, HSD17B14, PLCG1, SERINC5, DOCK10, CDC42SE2, FCRLA, STKLD1, GRIP1, NFATC2, ERVFRD-1, KALRN, FYN, TOB2, B4GALT2, LIPF,
TM6SF1, LHFPL3, RUNX1T1, CNTNAP2, BTG2, OGFOD2, GJD2, CD37, KCNA4, CCDC181, SASH1, PANX1, PEX26, MOB3C, UBE2E3, EID2B, PDE1C, ZNF287, MGME1, NFXL1, ABCD3, ASIC4, CHD1, RCVRN, MNT,
TBX21, KCNH3, MAGEA10, PPT2, DYRK1B, KCNK16, GLI3, CAMK2B, C1QTNF4, LCA5, NAT14, GFY, BATF2, SORCS2, FAM135A, ANKRD23, FKBP15, ZNF710, PGAP3, CTDSPL, COL6A1, SLX9, UTP18, RSBN1, EEPD1,
CHST11, SHB, HMGXB4, TP53INP2, AMELY, LHFPL6, PTP4A1, CACNG2, GAD1, TTYH3, TXNRD3, GUSB, APOOL, ANKRD52, CNOT9, LOC728763, C1orf159, PCDHB8, ZDHHC18, PKNOX1, TMEM106B, EHD2, TBX6, FKRP, BNIP5,
CEP85, CHRM2, BPTF, DKK4, KLHL30, ABT1, NTN3, CAND2, ZNF148, HOXC12, CTDSP1, CDCP1, RAPGEFL1, ZNF512B, TENT4B, CHST4, DNMT3A, DECR1, TP53BP2, ART1, SFTPA1, LRRC2, DENND5B, ING4, PNRC1,
SEBOX, HTRA3, SRCAP, VAV2, PNPLA1, NEUROD2, GMEB2, MKNK2, HDDC3, KIF26B, TIMM44, SLCO5A1, SENP1, IGLON5, C2CD5, C4orf17, DDX6, BEAN1, TMEM139, TNRC18, EPGN, SLC6A17, ZNF780B, DLX6, KCTD12,
OR1L8, MORC2, ZNF598, IL1RAPL1, UHRF2, PLCB2, ZNF608, RBFOX1, TRAFD1, WDR20, SMAP1, PAPOLG, FDXACB1, RAB11FIP4, PRMT2IP, CCSAP, CCAR1, PROP1, ZBTB12, GTF2A1, SLC8A1, PCDHB12, KCNJ4, PALM, NAV2,
PCDHA9, BTAF1, DEPDC7, AJAP1, B4GALNT2, TAF15, KLF12, TBX19, PIK3IP1, INTS6, NPY, JPH2, ZNF335, TIAM1, RAB5B, DISP3, SIAH2, HIRA, STRBP, ZNF518B, REV1, CHUK, CCR4, DNAL4, TNFAIP8,
GCFC2, RAB8A, RBM20, LIX1, CHRNG, AP3S1, BICRA, KNOP1, HDAC9, OMP, PLXNA3, IFIT2, B3GALT1, A4GNT, PRKG1, GLDC, KCTD21, TRIM6, ACVR2B, MAGI2, FNDC7, ELL3, CHMP2B, ABHD13, SYBU,
FAT3, PCDHGA1, ATP4B, MAP7D1, SRGAP3, PDE6H, B9D2, SARNP, ZNF322, SON, POLE2, TMEM231, MYORG, MED23, CELSR3, PATJ, ZKSCAN5, PIK3CB, SYT6, CYTH1, PI16, HUWE1, CAVIN3, BCOR, GPBAR1,
KAT7, DHX40, NXPE4, SLC27A1, RAB3B, MTPAP, PAK6, DUSP9, CNN3, IDH2, LYSMD4, POGK, PCED1A, GTF2IRD1, CIZ1, CNNM4, TLN1, TEX35, CYP20A1, MBD2, C1QTNF12, UBE2K, PRSS45P, MRPS5, RUFY1,
SIX2, FBXL6, PIANP, NHERF4, RALGAPA2, YBX1, FBN2, C16orf46, CLCN1, DAXX, FOXF1, ARF5, ZNF777, SLC22A3, SLC25A19, PTPRN, SPMIP10, PPP1R26, HBP1, CLIC1, ZFC3H1, ZBTB7C, ZCCHC8, INO80, PPP4R1,
LRP2, DBX2, PLA2G2E, SLC1A3, HNRNPLL, ZSWIM6, ZNF3, USF2, XPO5, HOXC13, GNAI1, HAT1, NMUR1, BCL6, PRIMPOL, RBBP4, HOXD12, MMS19, SLC6A4, ERI2, UBASH3B, PIGA, CASP3, USP46, ZC3H12B,
PPP1R13B, ZDHHC24, SPATA31G1, PAN3, RAMP2, ATP11C, PRDM14, VIRMA, TCOF1, NCOA2, SHC2, TKT, PCDHGA4, C3orf18, SPESP1, ARV1, KLF3, PLEKHM3, ANKAR, RAI2, FRS2, C4orf46, MXD3, NPTX2, CNTROB,
GSAP, RASSF8, NLRP9, PIM1, FOSL2, ZNF469, TMEM40, RBM7, DDX4, KAT6A, MMP25, ATXN7L1, WIZ, SS18, RHOQ, PTPRK, ZNF407, CDC42SE1, GDNF, CAMSAP3, PLSCR4, CMKLR1, ALOX5AP, TADA3, PTPRZ1,
DOT1L, C8orf74, CDK4, ZNF445, SYMPK, WNT5A, ANKDD1B, CLCN3, FXN, PPP1R3C, ADIPOQ, MSL2, AGAP2, CBLL1, DDX17, LNX1, FSCN3, VWA1, ARHGAP31, MBD3, CDKN1B, SYK, DPF1, GABRA5, PSRC1,
ISLR, CASC3, CALML5, KITLG, SYNPO2L, WLS, SPTY2D1, OR11A1, SRD5A3, SESTD1, OXTR, HOXA10, ANO4, RRH, MTMR1, KIF3B, NCBP3, ZNF12, ALG8, WDR19, LIN52, NAAA, TBPL1, RNF181, CHRM4,
PYGO1, LRCH4, GRM4, CGA, EXOSC2, PRRC2C, NOTCH2, SDR42E1, PPARGC1B, RNF223, MACROH2A2, CARMIL1, AQR, FAM163B, BRPF3, NR1I2, LMCD1, CEP89, AUTS2, KCND1, PPDPF, XRCC1, SPMIP5, CACNB3, LY86,
MYH4, TLL2, NTRK2, BRMS1, IMPDH1, ZFAT, AGBL5, BTG1, TREM2, SLC4A4, NAA25, ITGB8, ZC3H11A, PCDHGA5, CBLIF, NUP214, CAMK1, ENDOU, NRARP, NAIF1, PCGF2, H1-3, CLIP4, KDM3A, ACAP2,
SMARCE1, PHLDA2, MYF6, NAB1, CCDC171, SH3RF1, SPON1, BARD1, STX1B, IQSEC3, GRM8, PIK3R3, SAFB2, FAM131B, DYRK1A, UBAC1, LRBA, DNAJB5, KAT2A, LATS1, TMEM120A, PM20D1, CXorf66, RSPO3, RHPN2,
CHRNA3, SAXO2, PLEKHH2, MAN2A2, CSNK2A1, UTS2R, EIF4A1, FOXJ2, ANKLE2, SMC3, TCF12, NAB2, VPS37D, SLC35G6, AKR1C3, SYNGAP1, BAMBI, ARGLU1, MICALL1, ENPP1, PKN2, MAML3, UNK, FEZ1, MGA,
CEP57L1, ZFYVE1, IBTK, DTWD2, NPHP1, SNAI1, HES5, OXSM, DRAP1, SMAD1, RBL2, MYBL2, CARD6, CREB1, PRIM1, SLC22A25, IZUMO1R, TRA2A, ADAM33, THAP2, TMOD3, PEX5, RELN, ATXN7, TSN,
RRAGD, KCTD2, EPHA3, LGALS9B, PDGFRL, RAB5C, ITSN2, MORN4, PIP4K2C, FN1, RUSC1, CEP120, CALB2, ZDHHC13, DNAJC24, RAB5IF, PCDHGA8, TNIK, INTS10, VPS9D1, XYLB, MCM3AP, UBALD2, GALNT4, CD68,
C11orf24, CETN1, PAPLN, FOSL1, RAP1GAP2, ZSCAN12, MCL1, TSLIG3A, SKA2, ZFR, SAG, TIMM29, HNRNPAB, SYVN1, KLC1, AFDN, GP9, CACNA1C, TMEM253, KLHL14, AGTRAP, R3HDM2, PLA2G3, HIVEP1, TREX1,
TMC8, CCDC182, DGKB, PHC2, MXD4, CCDC12, ATN1, ELK3, TREX2, PRSS27, QRFP, STRA8, AFG1L, LALBA, ZNF827, MON1B, RPTOR, NOBOX, DLGAP2, CFAP69, ACIN1, CDH10, S100A9, TMEM151A, MRPL57,
FMOD, CCDC14, TRH, KBTBD11, MANBAL, PGAP1, PLA2G2D, DCAKD, PKP4, ERC2, ARMH3, EDNRB, DNAH8, CDK2AP2, CDCA8, NAT10, KLF11, ZNF704, PELP1, AIP, NHERF1, BUB1B, ZDHHC23, CXCL14, COX4I2

Low expression (477):
EPHB4, PIDD1, LMTK3, TIMM8B, LAG3, MANBA, EIF3G, MSL1, KLF7, CCDC136, NPAS1, OR5A1, COX7A2L, ADAMTS3, HMX3, DAB2IP, QNG1, NRL, PCDHA2, PGLYRP1, STAT5A, ADGRL2, TNFAIP3, INO80D, ABHD15,
BMAL1, CABYR, ADAM23, RRAGB, ETFA, PRXL2B, SYT13, HSPB8, ACSL1, FAM3B, FBLN1, MPHOSPH6, MRPL35, TPRG1L, ACTR3, PTPRCAP, IL4R, EPHB2, GNPAT, DYNLT5, EMC2, GNG3, SMARCA2, SPOCK1, FAM161A,
CHIT1, OR2T1, WNT9A, DENND6A, AGXT2, CYS1, DRC4, CHD2, UGT3A1, KLHL26, TAAR5, RGN, CHCHD4, USH2A, FZR1, MIB2, SCNN1G, IL12A, OLA1, CEACAM1, SIX3, SUMO1, RPL26, HSPD1, FECH,
TERF2IP, LOC100129361, DCST1, NEK3, YJU2, CMTM4, HGSNAT, BLOC1S1, STOML2, ARAP1, PROX1, UBQLNL, TELO2, MAPK9, POGLUT1, A1BG, USP33, PPP1R3A, OTP, BPIFB2, FRMD5, MYADM, DYNC1LI2, ZNF565, IER3,
SPRYD3, ASL, RPH3AL, CLDN23, B4GALT3, RPH3A, MEGF8, CLEC11A, NPAS3, PGM2L1, FAU, ANKRD13D, UBFD1, DOP1B, TOMM34, XPNPEP2, RPS6, LMO7, PLIN5, OR4B1, E2F6, MRPS34, C4orf50, SST, TAGLN2,
ARHGEF15, PSMB1, AKIRIN1, CABP7, HSPB7, RAMP3, PRKAG2, SART3, COL19A1, TRAPPC12, RHBDD1, CHRNA1, TRIM32, GUK1, TRIM3, AGRN, GRM3, MRPS31, EML1, MPP1, GMPPA, DDX52, SPNS2, AKR7A2, CRACR2A,
HAX1, HDAC8, ABRACL, EBF1, ITGAE, STMN4, AKR1E2, MEGF9, NPM3, IWS1, LTB4R, EPS8L1, AGA, NUDCD3, PLSCR3, NPDC1, SLC35H1, SRP54, PAFAH1B1, CCL4, NDN, MYO1C, BNIP3, ASPG, NDUFC2,
RNF115, TDRD1, GABBR2, PPWD1, PDLIM1, MSMO1, ATP8A2, SFN, CEP162, TESMIN, ECEL1, ESD, RANBP1, ABHD14B, CBR1, DBNL, PRSS41, RNASE11, PHYHIP, SLC1A6, SYNDIG1, PTGES3, PPAT, MKLN1, COMMD8,
MYL2, TAF13, PTCHD3, SEPTIN10, PSMA6, TEKT3, C12orf57, PUM3, THPO, SKP1, CHRNA4, DPCD, HTR1B, NDUFA2, BCAM, LY6G5B, NLRC3, CAPZB, TSC22D4, ACOT13, HOXA4, GMFB, DNAJA2, HSPBP1, RNH1,
CHID1, OTX2, FAM135B, SLC25A33, ABCA3, NDUFB2, PVALB, PICALM, PDHA1, DAD1, LEPROTL1, ARFGEF3, CUTC, SLC71A1, ATP5IF1, LYPD6, FGF9, NCOA7, GNPNAT1, ASAH1, PRELID1, ZNF665, SHISA2, OGFOD1, HPCA,
SLC25A11, NDUFS8, SLC27A2, NME4, MAEA, SSBP3, NIPA1, TOR1AIP2, MUSTN1, SIX1, SEC61G, UCP1, AURKA, IGSF5, MSGN1, MTA3, FLOT2, BIRC2, SOSTDC1, ACSM5, DPH1, NDUFV2, TSG101, PALMD, SGTB,
LOXL4, SMPDL3B, MBNL1, COL1A2, REEP5, ROCK2, GSK3B, SLC9A6, SPINT2, SDSL, KIFC2, SH2D5, CFAP298, EPHA1, TAPT1, RPS28, SLC6A15, HOXC9, APBB1IP, SLC35B2, CACNA2D3, H2AZ1, VCAM1, CHP1, MAFK,
BEND6, EEF2, SATB1, ATP9B, CDK1, NMNAT2, APMAP, KIF22, ST8SIA3, RPS8, RESP18, POLG2, CAPRIN1, PIP4P1, MAOB, RAB6B, KLC2, CPEB2, MAPK10, UBE4A, HERC2, MAP6, TRABD, SIN3B, GPRIN3,
OPRL1, LGALS1, SLC67A1, GAS1, ENPP5, RIC3, AGFG1, ARL1, HGH1, ACAD9, BPIFC, KCTD10, ITFG1, DGCR2, TBATA, DUSP26, GNG13, A2M, PTPN18, ERP44, MPC1, TEKT4, B4GALT6, CYP26B1, WIPF2,
NEFL, YWHAB, EIF4G3, SLC24A3, COPS6, MRPS18A, PANK4, VDAC3, PIR, ATL3, GTF2B, VLDLR, ACKR3, DUS1L, ABTB1, EPHA8, ALS2, GATAD1, VPS28, RPS10, MFSD6, ONECUT1, TM2D3, ARFIP2, ENDOD1,
LRP1, B3GNT1, C16orf78, IL10RA, KIF1A, EIF3D, ENTR1, FADS3, CFAP20, ZNF524, OAT, PBLD, PDRG1, ACTR10, EIF2B1, CNR1, PQBP1, TBCB, NAE1, GZMK, VKORC1L1, CD83, NAP1L2, MEA1, CDH7,
FDX1, CEP250, COG7, DDT, MMAA, FLNB, IGFALS, CALB1, MAGEE1, DYNC2LI1, ADNP2, LRRIQ4, FAM174A, MYOF, CCDC68, KLHL22, XPO7, GRIN2D, MARCHF5, SYT2, UHMK1, NMUR2, ATP2C1, ELK1, HSPH1,
SYNGR2, FANCI, RAP1GAP, FERMT2, NLRC4, CPT1C, RGS2, EIF3I, CPT1A, RAB3IL1, NDFIP2, MAP4K2, PLXNC1, SHCBP1L, NRXN1, OMG, RPL37A, NUDT17, MCAM, GOSR1, YTHDF3, SPACA7, KPNA3, CYFIP2, WNT16,
PDCL3, G3BP2, PSMD4, MIA, PPFIA3, CYB5R1, ADAM15, CHLSN, ATPSCKMT, AGRP, ASB6, P4HTM, OR4D5, GTF2H4, CTTN, MRPL37, GRK5, MRPS24, LIMK1, ALDH7A1, GRK2, AKAP3, FBXO10, IDH3G, VAPB,
AP2M1, E2F2
